# Vascular Smooth Muscle cell:Placenta

Organism: Homo sapiens
Source: Enrichr library CellMarker Augmented 2021
Set type: marker genes of a cell type
Resource: http://biocc.hrbmu.edu.cn/CellMarker/

Genes (98):
- MYL9 (myosin light chain 9)
- DES (desmin)
- PDLIM3 (PDZ and LIM domain 3)
- COL1A2 (collagen type I alpha 2 chain)
- POSTN (periostin)
- TEK (TEK receptor tyrosine kinase)
- INMT (indolethylamine N-methyltransferase)
- MFAP4 (microfibril associated protein 4)
- PTGIS (prostaglandin I2 synthase)
- FHL5 (four and a half LIM domains 5)
- GGT5 (gamma-glutamyltransferase 5)
- PDGFRA (platelet derived growth factor receptor alpha)
- SHROOM4 (shroom family member 4)
- MRGPRF (MAS related GPR family member F)
- JAM2 (junctional adhesion molecule 2)
- MYLK (myosin light chain kinase)
- CACNA1C (calcium voltage-gated channel subunit alpha1 C)
- COL14A1 (collagen type XIV alpha 1 chain)
- PDGFRB (platelet derived growth factor receptor beta)
- ITGA11 (integrin subunit alpha 11)
- MYH11 (myosin heavy chain 11)
- FILIP1L (filamin A interacting protein 1 like)
- MYOCD (myocardin)
- PLN (phospholamban)
- MEDAG (mesenteric estrogen dependent adipogenesis)
- EMCN (endomucin)
- ITGA8 (integrin subunit alpha 8)
- LYVE1 (lymphatic vessel endothelial hyaluronan receptor 1)
- MGP (matrix Gla protein)
- C7 (complement C7)
- RASL12 (RAS like family 12)
- CD248 (CD248 molecule)
- FGD5 (FYVE, RhoGEF and PH domain containing 5)
- SCN7A (sodium voltage-gated channel alpha subunit 7)
- ISLR (immunoglobulin superfamily containing leucine rich repeat)
- ACTG2 (actin gamma 2, smooth muscle)
- NEXN (nexilin F-actin binding protein)
- SYNPO2 (synaptopodin 2)
- C1S (complement C1s)
- COL15A1 (collagen type XV alpha 1 chain)
- COX4I2 (cytochrome c oxidase subunit 4I2)
- ABCA8 (ATP binding cassette subfamily A member 8)
- TAGLN (transgelin)
- ASPN (asporin)
- ACTA2 (actin alpha 2, smooth muscle)
- ACVRL1 (activin A receptor like type 1)
- LMOD1 (leiomodin 1)
- CCL21 (C-C motif chemokine ligand 21)
- CD34 (CD34 molecule)
- COL6A3 (collagen type VI alpha 3 chain)
- ADAM33 (ADAM metallopeptidase domain 33)
- VSTM4 (V-set and transmembrane domain containing 4)
- FMOD (fibromodulin)
- ITIH5 (inter-alpha-trypsin inhibitor heavy chain 5)
- BGN (biglycan)
- CASQ2 (calsequestrin 2)
- LRRC32 (leucine rich repeat containing 32)
- SPARCL1 (SPARC like 1)
- ABCC9 (ATP binding cassette subfamily C member 9)
- SGCA (sarcoglycan alpha)
- TCF21 (transcription factor 21)
- OGN (osteoglycin)
- COL3A1 (collagen type III alpha 1 chain)
- ARHGEF15 (Rho guanine nucleotide exchange factor 15)
- CNN1 (calponin 1)
- DCN (decorin)
- AQP1 (aquaporin 1 (Colton blood group))
- RHOJ (ras homolog family member J)
- PODN (podocan)
- PGM5 (phosphoglucomutase 5)
- MXRA5 (matrix remodeling associated 5)
- HSPB7 (heat shock protein family B (small) member 7)
- SLIT3 (slit guidance ligand 3)
- OLFML1 (olfactomedin like 1)
- C1QTNF7 (C1q and TNF related 7)
- TMEM119 (transmembrane protein 119)
- PPP1R12B (protein phosphatase 1 regulatory subunit 12B)
- TNXB (tenascin XB)
- PRELP (proline and arginine rich end leucine rich repeat protein)
- TNS1 (tensin 1)
- ADGRL4 (adhesion G protein-coupled receptor L4)
- LAMA2 (laminin subunit alpha 2)
- GJA4 (gap junction protein alpha 4)
- CPXM2 (carboxypeptidase X, M14 family member 2)
- ELN (elastin)
- PLVAP (plasmalemma vesicle associated protein)
- ABI3BP (ABI family member 3 binding protein)
- SMOC2 (SPARC related modular calcium binding 2)
- ADH1B (alcohol dehydrogenase 1B (class I), beta polypeptide)
- AEBP1 (AE binding protein 1)
- ADAMTS2 (ADAM metallopeptidase with thrombospondin type 1 motif 2)
- DPT (dermatopontin)
- DAAM2 (dishevelled associated activator of morphogenesis 2)
- CRISPLD2 (cysteine rich secretory protein LCCL domain containing 2)
- RAMP3 (receptor activity modifying protein 3)
- CLEC14A (C-type lectin domain containing 14A)
- MASP1 (MBL associated serine protease 1)
- CXCL12 (C-X-C motif chemokine ligand 12)
